microRNA set: acrosome matrix dispersal (GO:0002077)
Species: Homo sapiens
Database: miEAA, GO Annotations indirect mature

microRNAs (1):
hsa-miR-335-5p
